# Bhlhe23 (basic helix-loop-helix family, member e23)

Organism: Mus musculus
Source: DoRothEA, low-confidence levels D and E
Confidence scale: A (highest, curated) to E (lowest, predicted from motifs or co-expression)

Confidence E, positive mode of regulation (298):
2410004B18Rik, 4930503L19Rik, Aacs, Aasdhppt, Abca1, Abca5, Abi1, Acaca, Adam32, Adgrb3, Adgrl3, Alas2, Aldh1a2, Als2cl, Ankar, Ankhd1, Ankrd17, Arhgap42, Arsb, Ascl4, Atf7ip, Atp6v0a1, Atp6v1b2, Atxn3, Babam2,
BC051142, Bnip3l, Boc, Brwd1, Cacna1c, Caps2, Cast, Cc2d1b, Ccdc112, Ccdc150, Cd3g, Cd6, Cdc14a, Cdc42bpa, Cdyl, Cfap70, Chmp3, Cldn20, Cmtm7, Cnbd2, Coq5, Cr2, Cracd, Crat, Crisp4,
Csmd3, Csrnp3, Ctnna2, Cul1, Cul4b, Cyp20a1, Cyp2d10, Cyp2d11, Cyp2d12, Cyp2d22, Cyp2d26, Cyp2d34, Cyp2d40, Cyp2d9, D130043K22Rik, D930020B18Rik, Dab1, Dad1, Defb13, Dgat2l6, Dhx38, Dmd, Dsg1a, Dsg1b, Dsg1c,
Efcab6, Emb, Epb41, Ephx4, Ergic1, Eri3, Fam120a, Fam135b, Fam149a, Fam162a, Fam163b, Fam193b, Fam20a, Fam217a, Fam229b, Fastkd2, Fbf1, Fbxo4, Fmn2, Frey1, Fyn, Ggt1, Gjb6, Gng2, Golgb1,
Gon4l, Gpr19, Gramd2a, Gys2, Gzmk, Hadhb, Has1, Hgd, Hoxa9, Ica1l, Ide, Ifna1, Ifna11, Ifna12, Ifna13, Ifna14, Ifna15, Ifna16, Ifna2, Ifna4, Ifna5, Ifna6, Ifna7, Ifna9, Ifnab,
Ift57, Igsf21, Il17f, Il18rap, Il6st, Inip, Iqgap2, Kifc1, Kifc5b, Klhl2, Krt28, Lair1, Lca5l, Lcp1, Lpo, Lrch3, Map2, Mapt, Maskbp3, Mbnl2, Mcmdc2, Mcts1, Mdh1b, Mei1, Melk,
Mff, Mfn1, Mix23, Mras, Mrln, Mroh9, Msn, Mtus1, Myh15, Myo18b, Nav2, Ndst1, Ndufs1, Nin, Nlrc4, Nlrc5, Nlrp4a, Nlrp4b, Nlrp4c, Nlrp4e, Nlrp4f, Nsun6, Nup50, Nup50l, Nup93,
Oprm1, Or5j3, Or5m11, Or5m11b, Or7a36, Or7a38, Or7a40, Or7a42, Or8h10, Or8h7, Or8h8, Or8h9, Orc3, Otc, Ovch2, Pacrg, Palmd, Parp14, Pclo, Pcnx4, Pdcd1, Pdpn, Pfkfb1, Piezo2, Pkp2,
Plekhb2, Plp1, Pls3, Poln, Ppfia1, Ppp1r21, Ppt1, Prkag1, Prl, Ptpn20, Rabggtb, Radx, Rangap1, Rapgef4, Rbbp5, Rfx7, Rgs21, Rnf220, Robo2, Rptn, Rxrg, Samsn1, Scaper, Scn11a, Sdccag8,
Serpinb11, Setd5, Shc4, Shisa5, Shroom2, Sik3, Sike1, Sipa1, Slain1, Slc24a5, Slc25a30, Slc26a7, Slc36a1, Slc3a2, Slc45a4, Slc4a8, Slc6a13, Sowaha, Spint3, Spty2d1, St13, St3gal5, Stk31, Syne1, Syne2,
Sytl2, Sytl4, Tada2a, Tal2, Tceanc, Thpo, Tial1, Timmdc1, Tlk1, Tll2, Tlr3, Tmem260, Tmem266, Tmem45a, Tmem45a2, Tmod3, Tnn, Tox2, Trappc6b, Trmt1l, Trpm8, Ttc21b, Ttn, Ubac2, Ugt1a2,
Ugt1a5, Upf2, Usp34, Usp40, Utp15, Vrk2, Vsnl1, Wdpcp, Ylpm1, Zbtb20, Zdhhc7, Zfp106, Zfp189, Zfp260, Zfp280c, Zfp36l1, Zfp457, Zfp595, Zfp738, Zfp827, Zfp953, Zkscan7, Zyg11b
